Disease: Global developmental delay-facial dysmorphism-atrial septal defect syndrome
Species: Homo sapiens
Database: Orphanet rare diseases and associated genes
Identifier: ORPHA:717841
Parent terms: is a Rare syndrome with cardiac malformations; is a Multiple congenital anomalies/dysmorphic syndrome-intellectual disability; is a Genetic multiple congenital anomalies/dysmorphic syndrome-intellectual disability

Associated genes (1):
- KDM2B (lysine demethylase 2B): disease-causing germline mutation(s), PMID:40420380
